Organism: Homo sapiens
Source: Harmonizome dataset DisGeNET Gene-Disease Associations
Set type: disease
Association: gene-disease associations curated from genetic association studies
Measurement: genetic association by data aggregation from genome-wide association and other genetic association studies

Genes (40):
MT-ND2, PET100, SLC19A3, COX15, NDUFA10, NDUFA2, NDUFS7, NDUFV1, FOXRED1, NDUFV2, SDHA, NDUFS1, SURF1, SUCLG1, MT-ND5, PET117, PTCD3, GFM1, MT-ND6, NARS2, PDHA1, NDUFA1, NDUFAF6, NDUFS8, COX10,
ETHE1, TACO1, UQCRQ, LRPPRC, IARS2, NDUFA9, GFM2, TTC19, BCS1L, NDUFS3, NDUFS4, SUCLA2, NDUFA12, SCO2, FARS2

Gene list: Leigh Syndrome Due To Mitochondrial Complex I Deficiency
Link: https://www.disgenet.org/browser/0/1/0/C1838951
